LDN-211904
Homo sapiens, Probes & Drugs

Targets (4):
- ABL1 (ABL proto-oncogene 1, non-receptor tyrosine kinase): cellular pActivity 4.31
- EPHA2 (EPH receptor A2): biochemical pActivity 7.59; cellular pActivity 6.57
- EPHA4 (EPH receptor A4): cellular pActivity 7.32
- EPHB3 (EPH receptor B3): biochemical pActivity 7.1
